Organism: Bos taurus
Source: Gene Ontology annotations
Aspect: biological process
Evidence codes: IEA electronic annotation; ISS sequence or structural similarity

Genes annotated directly (3):
- CLP1 (cleavage factor polyribonucleotide kinase subunit 1): involved in, ISS; IEA
- KIF14 (kinesin family member 14): involved in, IEA
- NEUROD2 (neuronal differentiation 2): involved in, IEA

Further genes annotated to more specific terms (14):
- TRNP1 (TMF1 regulated nuclear protein 1)
- SEZ6L (seizure related 6 homolog like)
- FAIM2 (Fas apoptotic inhibitory molecule 2)
- PROX1 (prospero homeobox 1)
- UQCRQ (ubiquinol-cytochrome c reductase complex III subunit VII)
- GRID2 (glutamate ionotropic receptor delta type subunit 2)
- SEZ6L2 (seizure related 6 homolog like 2)
- DLL1 (delta like canonical Notch ligand 1)
- HSPA5 (heat shock protein family A (Hsp70) member 5)
- ZNF365 (zinc finger protein 365)
- SEZ6 (seizure related 6 homolog)
- TTBK2 (tau tubulin kinase 2)
- TUBA1A (tubulin, alpha 1a)
- CBLN1 (cerebellin 1 precursor)

GO term: cerebellar cortex development
The process whose specific outcome is the progression of the cerebellar cortex over time, from its formation to the mature structure. The cerebellar cortex is a thin mantle of gray matter that covers the surface of each cerebral hemisphere. It has a characteristic morphology with convolutions (gyri) and crevices (sulci) that have specific functions. Six layers of nerve cells and the nerve pathways that connect them comprise the cerebellar cortex. Together, these regions are responsible for the processes of conscious thought, perception, emotion and memory as well as advanced motor function.
Identifier: GO:0021695
Parent terms: is a animal gross anatomical part developmental process; part of cerebellum development
Child terms with annotated genes: cerebellar molecular layer development (2); cerebellar Purkinje cell layer development (8); cerebellar granular layer development (6); cerebellar cortex morphogenesis (9)
